# neurodevelopmental disorder with poor language and loss of hand skills

Organism: Homo sapiens
Source: GenCC gene-disease validity submissions

Genes (1):
- GABBR2 (gamma-aminobutyric acid type B receptor subunit 2): strong (autosomal dominant, Labcorp Genetics (formerly Invitae)) PMID:25262651 PMID:26740508; strong (autosomal dominant, PanelApp Australia) PMID:28061363 PMID:28135719

Identifier: MONDO:0060659
